coeloconic sensillum of antennal segment 3
Drosophila melanogaster, FlyBase phenotype annotations (phenotypic class, or the anatomical structure affected)

Olfactory coeloconic sensillum that is part of antennal segment 3 (Shanbhag et al., 1999). It has a double cuticular wall surrounding a central lumen that houses olfactory receptor neuron dendrites (Shanbhag et al., 1999). Its base is smooth, but distally it its is composed of cuticular fingers, between which run longitudinal grooves (Shanbhag et al., 1999). In the distal part of the sensillum, the central lumen is connected to the longitudinal grooves by radial spoke channels (Shanbhag et al., 1999).

Identifier: FBbt:00004177
Synonyms: sensillum coeloconicum of antennal segment 3
Parent terms: is a antennal segment 3 sense organ; is a olfactory sensory organ; is a eo-type sensillum; is a adult antennal sensillum
Child terms with annotated genes: antennal coeloconic sensillum C3 (1); antennal coeloconic sensillum ac1 (2); antennal coeloconic sensillum ac3 (1)

Genes whose perturbation gives this phenotype (5):
- ato (atonal): ato<1> PMID:9189759
- Ir8a (Ionotropic receptor 8a): Ir8a<1> PMID:21220098
- lz (lozenge): lz<pm1> PMID:8295076; lz<216> PMID:8719770; lz<36> PMID:8295076; 5 more
- N (Notch): N<l1N-ts1> PMID:9043085
- shi (shibire): shi<2> PMID:9043085

Further genes annotated to more specific terms (2):
Amt, ham
